# PD218068

Organism: Homo sapiens
Source: Probes & Drugs

Targets (4):
- CA1 (carbonic anhydrase 1): biochemical pActivity 5.38
- CA2 (carbonic anhydrase 2): biochemical pActivity 7.54
- CA4 (carbonic anhydrase 4): biochemical pActivity 6.98
- CA9 (carbonic anhydrase 9): biochemical pActivity 6.67
